Organism: Homo sapiens
Source: Harmonizome dataset NURSA Protein Complexes
Set type: protein complex
Association: protein-protein complex associations by identification of protein in complex recovered using IP-MS
Measurement: protein complex by immuno-precipitation followed by mass spectrometry

Genes (145):
- ACTC1 (actin alpha cardiac muscle 1)
- ACTG1 (actin gamma 1)
- ACTG2 (actin gamma 2, smooth muscle)
- ADD1 (adducin 1)
- ADD3 (adducin 3)
- AGAP1 (ArfGAP with GTPase domain, ankyrin repeat and PH domain 1)
- ANLN (anillin, actin binding protein)
- ANP32D (acidic nuclear phosphoprotein 32 family member D)
- APMAP (adipocyte plasma membrane associated protein)
- ARHGEF6 (Rac/Cdc42 guanine nucleotide exchange factor 6)
- ARHGEF7 (Rho guanine nucleotide exchange factor 7)
- ATR (ATR checkpoint kinase)
- ATXN10 (ataxin 10)
- BCL9L (BCL9 like)
- C9orf50 (chromosome 9 open reading frame 50)
- CALM3 (calmodulin 3)
- CAPRIN1 (cell cycle associated protein 1)
- CBR4 (carbonyl reductase 4)
- CCT4 (chaperonin containing TCP1 subunit 4)
- CEP72 (centrosomal protein 72)
- CNNM1 (cyclin and CBS domain divalent metal cation transport mediator 1)
- CNNM3 (cyclin and CBS domain divalent metal cation transport mediator 3)
- COBL (cordon-bleu WH2 repeat protein)
- CPD (carboxypeptidase D)
- CPSF7 (cleavage and polyadenylation specific factor 7)
- DARS1 (aspartyl-tRNA synthetase 1)
- DCD (dermcidin)
- DCTN1 (dynactin subunit 1)
- DDB1 (damage specific DNA binding protein 1)
- DNAJC5B (DnaJ heat shock protein family (Hsp40) member C5 beta)
- EEF1A1 (eukaryotic translation elongation factor 1 alpha 1)
- EEF1A2 (eukaryotic translation elongation factor 1 alpha 2)
- EEF1G (eukaryotic translation elongation factor 1 gamma)
- EHBP1L1 (EH domain binding protein 1 like 1)
- EIF4A2 (eukaryotic translation initiation factor 4A2)
- EIF4G1 (eukaryotic translation initiation factor 4 gamma 1)
- ELOB (elongin B)
- ELOC (elongin C)
- ENO1 (enolase 1)
- EPRS1 (glutamyl-prolyl-tRNA synthetase 1)
- EVI5 (ecotropic viral integration site 5)
- FLAD1 (flavin adenine dinucleotide synthetase 1)
- G3BP1 (G3BP stress granule assembly factor 1)
- GAPDH (glyceraldehyde-3-phosphate dehydrogenase)
- GCC2 (GRIP and coiled-coil domain containing 2)
- GIT1 (GIT ArfGAP 1)
- GPI (glucose-6-phosphate isomerase)
- GSE1 (Gse1 coiled-coil protein)
- HCFC1 (host cell factor C1)
- HDAC1 (histone deacetylase 1)
- HDAC2 (histone deacetylase 2)
- HMG20A (high mobility group 20A)
- HMG20B (high mobility group 20B)
- HNRNPR (heterogeneous nuclear ribonucleoprotein R)
- HNRNPU (heterogeneous nuclear ribonucleoprotein U)
- HSP90AA1 (heat shock protein 90 alpha family class A member 1)
- HSP90AB1 (heat shock protein 90 alpha family class B member 1)
- HSPA1B (heat shock protein family A (Hsp70) member 1B)
- HSPA1L (heat shock protein family A (Hsp70) member 1 like)
- HSPA2 (heat shock protein family A (Hsp70) member 2)
- HSPA5 (heat shock protein family A (Hsp70) member 5)
- HSPA6 (heat shock protein family A (Hsp70) member 6)
- HSPA8 (heat shock protein family A (Hsp70) member 8)
- HSPB1 (heat shock protein family B (small) member 1)
- HSPD1 (heat shock protein family D (Hsp60) member 1)
- IGFBP3 (insulin like growth factor binding protein 3)
- IQGAP1 (IQ motif containing GTPase activating protein 1)
- IRF2BPL (interferon regulatory factor 2 binding protein like)
- JAKMIP2 (janus kinase and microtubule interacting protein 2)
- KCTD3 (potassium channel tetramerization domain containing 3)
- KDM1A (lysine demethylase 1A)
- KIF23 (kinesin family member 23)
- LARS1 (leucyl-tRNA synthetase 1)
- LDHA (lactate dehydrogenase A)
- LDHB (lactate dehydrogenase B)
- LIMD1 (LIM domain containing 1)
- LRFN3 (leucine rich repeat and fibronectin type III domain containing 3)
- MAGED2 (MAGE family member D2)
- MTCL1 (microtubule crosslinking factor 1)
- MTPN (myotrophin)
- MYH11 (myosin heavy chain 11)
- MZT1 (mitotic spindle organizing protein 1)
- MZT2B (mitotic spindle organizing protein 2B)
- NACC1 (nucleus accumbens associated 1)
- NACC2 (NACC family member 2)
- NDRG1 (N-myc downstream regulated 1)
- NEDD1 (NEDD1 gamma-tubulin ring complex targeting factor)
- NME7 (NME/NM23 family member 7)
- NUDT21 (nudix hydrolase 21)
- PCDH9 (protocadherin 9)
- PCMT1 (protein-L-isoaspartate (D-aspartate) O-methyltransferase)
- PCMTD1 (protein-L-isoaspartate (D-aspartate) O-methyltransferase domain containing 1)
- PDCD10 (programmed cell death 10)
- PFN1 (profilin 1)
- PPP1CC (protein phosphatase 1 catalytic subunit gamma)
- PPP2R3B (protein phosphatase 2 regulatory subunit B''beta)
- PRDX1 (peroxiredoxin 1)
- PRPH (peripherin)
- PTMA (prothymosin alpha)
- PTPN2 (protein tyrosine phosphatase non-receptor type 2)
- RACGAP1 (Rac GTPase activating protein 1)
- RAN (RAN, member RAS oncogene family)
- RCOR1 (REST corepressor 1)
- RPLP2 (ribosomal protein lateral stalk subunit P2)
- RPS27A (ribosomal protein S27a)
- RUVBL1 (RuvB like AAA ATPase 1)
- S100P (S100 calcium binding protein P)
- SEC16A (SEC16 homolog A, endoplasmic reticulum export factor)
- SETD2 (SET domain containing 2, histone lysine methyltransferase)
- SH3GLB2 (SH3 domain containing GRB2 like, endophilin B2)
- SNX29 (sorting nexin 29)
- SOD1 (superoxide dismutase 1)
- SPTBN4 (spectrin beta, non-erythrocytic 4)
- SQSTM1 (sequestosome 1)
- SUGP1 (SURP and G-patch domain containing 1)
- SYT15 (synaptotagmin 15)
- TDRD12 (tudor domain containing 12)
- TKT (transketolase)
- TNIP1 (TNFAIP3 interacting protein 1)
- TOMM5 (translocase of outer mitochondrial membrane 5)
- TPI1 (triosephosphate isomerase 1)
- TRIM21 (tripartite motif containing 21)
- TUBA1A (tubulin alpha 1a)
- TUBA1B (tubulin alpha 1b)
- TUBA1C (tubulin alpha 1c)
- TUBA3E (tubulin alpha 3e)
- TUBA4A (tubulin alpha 4a)
- TUBB (tubulin beta class I)
- TUBB2A (tubulin beta 2A class IIa)
- TUBB3 (tubulin beta 3 class III)
- TUBB4B (tubulin beta 4B class IVb)
- TUBB6 (tubulin beta 6 class V)
- TUBG1 (tubulin gamma 1)
- TUBG2 (tubulin gamma 2)
- TUBGCP2 (tubulin gamma complex component 2)
- TUBGCP3 (tubulin gamma complex component 3)
- TUBGCP4 (tubulin gamma complex component 4)
- TUBGCP5 (tubulin gamma complex component 5)
- TUBGCP6 (tubulin gamma complex component 6)
- UBA1 (ubiquitin like modifier activating enzyme 1)
- UBA52 (ubiquitin A-52 residue ribosomal protein fusion product 1)
- UBAP2L (ubiquitin associated protein 2 like)
- UBR5 (ubiquitin protein ligase E3 component n-recognin 5)
- VIM (vimentin)
- YWHAZ (tyrosine 3-monooxygenase/tryptophan 5-monooxygenase activation protein zeta)

Set: BL4554 (ATXN10)
